Organism: Homo sapiens
Source: MSigDB 2026.2.Hs, GO biological process

Members (13):
SULT1A4, ALDH9A1, SULT1A1, COMT, DIO2, DIO3, MAOA, SULT1A3, MAOB, DBH, DIO1, FAH, ALDH2

Set: GOBP_PHENOL_CONTAINING_COMPOUND_CATABOLIC_PROCESS
phenol-containing compound catabolic process
Exact source: GO:0019336
